Set: abnormality of the menstrual cycle
Species: Homo sapiens
Database: Harmonizome dataset HPO Gene-Disease Associations
Description: An abnormality of the ovulation cycle. (Human Phenotype Ontology, HP_0000140)
Link: http://compbio.charite.de/hpoweb/showterm?id=HP:0000140
Set type: phenotype
Association: gene-phenotype associations by mapping disease genes to disease phenotypes
Measurement: association by data aggregation

Genes (116):
- AGGF1 (angiogenic factor with G-patch and FHA domains 1)
- AGPAT2 (1-acylglycerol-3-phosphate O-acyltransferase 2)
- AIP (AHR interacting HSP90 co-chaperone)
- ALMS1 (ALMS1 centrosome and basal body associated protein)
- ANOS1 (anosmin 1)
- ANTXR1 (ANTXR cell adhesion molecule 1)
- AR (androgen receptor)
- ARMC5 (armadillo repeat containing 5)
- BMP15 (bone morphogenetic protein 15)
- BMPR1B (bone morphogenetic protein receptor type 1B)
- BSCL2 (BSCL2 lipid droplet biogenesis associated, seipin)
- CAV1 (caveolin 1)
- CHD7 (chromodomain helicase DNA binding protein 7)
- CLPP (caseinolytic mitochondrial matrix peptidase proteolytic subunit)
- CTDP1 (CTD phosphatase 1)
- CYP17A1 (cytochrome P450 family 17 subfamily A member 1)
- CYP19A1 (cytochrome P450 family 19 subfamily A member 1)
- DHH (desert hedgehog signaling molecule)
- DUSP6 (dual specificity phosphatase 6)
- EIF2B1 (eukaryotic translation initiation factor 2B subunit alpha)
- EIF2B2 (eukaryotic translation initiation factor 2B subunit beta)
- EIF2B3 (eukaryotic translation initiation factor 2B subunit gamma)
- EIF2B4 (eukaryotic translation initiation factor 2B subunit delta)
- EIF2B5 (eukaryotic translation initiation factor 2B subunit epsilon)
- ERCC8 (ERCC excision repair 8, CSA ubiquitin ligase complex subunit)
- ESR1 (estrogen receptor 1)
- F10 (coagulation factor X)
- F2 (coagulation factor II, thrombin)
- F5 (coagulation factor V)
- F7 (coagulation factor VII)
- FEZF1 (FEZ family zinc finger 1)
- FGA (fibrinogen alpha chain)
- FGB (fibrinogen beta chain)
- FGF17 (fibroblast growth factor 17)
- FGF8 (fibroblast growth factor 8)
- FGFR1 (fibroblast growth factor receptor 1)
- FGG (fibrinogen gamma chain)
- FLRT3 (fibronectin leucine rich transmembrane protein 3)
- FMR1 (fragile X messenger ribonucleoprotein 1)
- FOS (Fos proto-oncogene, AP-1 transcription factor subunit)
- FOXL2 (forkhead box L2)
- FSHB (follicle stimulating hormone subunit beta)
- FSHR (follicle stimulating hormone receptor)
- GFI1B (growth factor independent 1B transcriptional repressor)
- GHR (growth hormone receptor)
- GNAS (GNAS complex locus)
- GNRHR (gonadotropin releasing hormone receptor)
- GP1BA (glycoprotein Ib platelet subunit alpha)
- GP1BB (glycoprotein Ib platelet subunit beta)
- GP6 (glycoprotein VI platelet)
- GP9 (glycoprotein IX platelet)
- H6PD (hexose-6-phosphate dehydrogenase/glucose 1-dehydrogenase)
- HARS2 (histidyl-tRNA synthetase 2, mitochondrial)
- HDAC8 (histone deacetylase 8)
- HESX1 (HESX homeobox 1)
- HFE (homeostatic iron regulator)
- HFM1 (helicase for meiosis 1)
- HS6ST1 (heparan sulfate 6-O-sulfotransferase 1)
- HSD17B4 (hydroxysteroid 17-beta dehydrogenase 4)
- IL17RD (interleukin 17 receptor D)
- ITGA2B (integrin subunit alpha 2b)
- ITGA8 (integrin subunit alpha 8)
- ITGB3 (integrin subunit beta 3)
- KISS1R (KISS1 receptor)
- LARS2 (leucyl-tRNA synthetase 2, mitochondrial)
- LHX4 (LIM homeobox 4)
- LMNA (lamin A/C)
- MCFD2 (multiple coagulation factor deficiency 2, ER cargo receptor complex subunit)
- MYH9 (myosin heavy chain 9)
- NBEAL2 (neurobeachin like 2)
- NDN (necdin, MAGE family member)
- NIN (ninein)
- NIPBL (NIPBL cohesin loading factor)
- NR3C1 (nuclear receptor subfamily 3 group C member 1)
- NR5A1 (nuclear receptor subfamily 5 group A member 1)
- NSMF (NMDA receptor synaptonuclear signaling and neuronal migration factor)
- PAPSS2 (3'-phosphoadenosine 5'-phosphosulfate synthase 2)
- PAX2 (paired box 2)
- PCSK1 (proprotein convertase subtilisin/kexin type 1)
- PLAU (plasminogen activator, urokinase)
- PLIN1 (perilipin 1)
- POF1B (POF1B actin binding protein)
- POLG (DNA polymerase gamma, catalytic subunit)
- PPARG (peroxisome proliferator activated receptor gamma)
- PPP1R3A (protein phosphatase 1 regulatory subunit 3A)
- PRKAR1A (protein kinase cAMP-dependent type I regulatory subunit alpha)
- PRLR (prolactin receptor)
- PROK2 (prokineticin 2)
- PROKR2 (prokineticin receptor 2)
- PSMC3IP (PSMC3 interacting protein)
- PTPN11 (protein tyrosine phosphatase non-receptor type 11)
- RAD21 (RAD21 cohesin complex component)
- RET (ret proto-oncogene)
- RNF216 (ring finger protein 216)
- SEMA3A (semaphorin 3A)
- SERPINE1 (serpin family E member 1)
- SMC1A (structural maintenance of chromosomes 1A)
- SMC3 (structural maintenance of chromosomes 3)
- SNRPN (small nuclear ribonucleoprotein polypeptide N)
- SOX10 (SRY-box transcription factor 10)
- SPRY4 (sprouty RTK signaling antagonist 4)
- SRY (sex determining region Y)
- SSTR5 (somatostatin receptor 5)
- STAG3 (STAG3 cohesin complex component)
- TAC3 (tachykinin precursor 3)
- TACR3 (tachykinin receptor 3)
- TNXB (tenascin XB)
- TRMT10A (tRNA methyltransferase 10A)
- VWF (von Willebrand factor)
- WAS (WASP actin nucleation promoting factor)
- WDR11 (WD repeat domain 11)
- WIPF1 (WAS/WASL interacting protein family member 1)
- WNT4 (Wnt family member 4)
- WNT7A (Wnt family member 7A)
- WRN (WRN RecQ like helicase)
- WT1 (WT1 transcription factor)
